# Tonsil-L2-PC-precursors

Organism: Homo sapiens
Source: Enrichr library Azimuth 2023
Set type: marker genes of a cell type
Resource: https://azimuth.hubmapconsortium.org/

Genes (9):
- GPR137B (G protein-coupled receptor 137B)
- KCNN3 (potassium calcium-activated channel subfamily N member 3)
- CCDC88A (coiled-coil and HOOK domain protein 88A)
- SPRED2 (sprouty related EVH1 domain containing 2)
- FMNL2 (formin like 2)
- SEMA4A (semaphorin 4A)
- DHRS9 (dehydrogenase/reductase 9)
- PRDX1 (peroxiredoxin 1)
- RGS13 (regulator of G protein signaling 13)
